Cell type: Epithelial cells, Epithelium
Species: Homo sapiens
Database: singleCellBase
Papers: Single-cell landscape in mammary epithelium reveals bipotent-like cells associated with breast cancer risk and outcome
Tissue: Epithelium

Markers, PMID 31428694 (1):
- XK (X-linked Kx blood group antigen, Kell and VPS13A binding protein)

Markers, PMID 31428694 (1):
- XK (X-linked Kx blood group antigen, Kell and VPS13A binding protein)

Markers, PMID 31428694 (1):
XK

Markers, PMID 31428694 (1):
XK

Markers, PMID 31428694 (1):
XK
